Organism: Homo sapiens
Source: Harmonizome dataset HPO Gene-Disease Associations
Set type: phenotype
Association: gene-phenotype associations by mapping disease genes to disease phenotypes
Measurement: association by data aggregation

Genes (13):
ACVR1, COL11A1, FLNB, GLB1, INPPL1, LBR, NSDHL, PRKAR1A, RPS19, SLC26A2, SOX2, SOX9, SUMF1

Gene list: vertebral hypoplasia
Small, underdeveloped vertebral bodies. (Human Phenotype Ontology, HP_0008417)
Link: http://compbio.charite.de/hpoweb/showterm?id=HP:0008417
